GO term: gap junction channel activity
Species: Rattus norvegicus
Database: Gene Ontology annotations
Description: A wide pore channel activity that enables a direct cytoplasmic connection from one cell to an adjacent cell. The gap junction can pass large solutes as well as electrical signals between cells. Gap junctions consist of two gap junction hemi-channels, or connexons, one contributed by each membrane through which the gap junction passes.
Identifier: GO:0005243
Synonyms: innexin channel activity
Parent terms: is a wide pore channel activity
Child terms with annotated genes: gap junction hemi-channel activity (4); gap junction channel activity involved in cell communication by electrical coupling (7)
Aspect: molecular function
Evidence codes: IBA biological aspect of ancestor; IDA direct assay; IEA electronic annotation; IMP mutant phenotype; ISO sequence orthology; ISS sequence or structural similarity; TAS traceable author statement

Genes annotated directly (14):
- Gja1 (gap junction protein, alpha 1): enables, IDA PMID:15048573; IDA PMID:15284189; IDA PMID:16731531; IBA; 2 more
- Gja10 (gap junction protein, alpha 10): enables, IBA; IEA; ISO
- Gja3 (gap junction protein, alpha 3): enables, IDA PMID:1659572; IEA; IBA
- Gja5 (gap junction protein, alpha 5): enables, IDA PMID:1328644
- Gja8 (gap junction protein, alpha 8): contributes to, IDA PMID:16123426 | enables, ISO
- Gjb1 (gap junction protein, beta 1): enables, IDA PMID:12119284; IBA
- Gjb2 (gap junction protein, beta 2): enables, TAS PMID:12064607; IMP PMID:23232329; ISS; IBA; 1 more
- Gjb4 (gap junction protein, beta 4): enables, IEA; ISS; IBA; ISO
- Gjb6 (gap junction protein, beta 6): enables, IBA; ISO
- Gjc1 (gap junction protein, gamma 1): enables, IDA PMID:11668048; IBA
- Gjc2 (gap junction protein, gamma 2): enables, IBA; ISO
- Gjd3 (gap junction protein, delta 3): enables, IMP PMID:23385797
- Panx1 (Pannexin 1): enables, IMP PMID:14597722
- Panx2 (pannexin 2): enables, IMP PMID:14597722

Genes annotated directly: enables, IBA (7):
- Gja4 (gap junction protein, alpha 4)
- Gja6 (gap junction protein, alpha 6)
- Gjb3 (gap junction protein, beta 3)
- Gjb5 (gap junction protein, beta 5)
- Gjd2 (gap junction protein, delta 2)
- Gjd4 (gap junction protein, delta 4)
- Gje1 (gap junction protein, epsilon 1)

Further genes annotated to more specific terms (1):
Panx3
